Transcription factor: ZBTB8B (zinc finger and BTB domain containing 8B)
Species: Homo sapiens
Database: ChEA3 tissue library, skin
Content: genes co-expressed with the factor in samples of this tissue

Co-expressed genes (300):
SAG, C5AR2, CA5A, RP11-307A17.2, ZNF556, NPFFR1, SSTR2, HCAR1, ZNF713, LRRC74B, KIR3DX1, ZNF774, TSLIG3C, AC073065.3, ZNF383, NIBAN3, FRRS1L, SLC35E3, MCF2L2, FCAR, ACBD7, ZNF793, ZNF382, ZNF554, TCF23,
WDR31, MEFV, NUGGC, CTCFL, ZNF891, AP4S1, HAMP, MRPS17P1, CFAP92, PTGES3L, CYP1A2, USHBP1, CRX, PDE4C, PDZD7, CATSPERG, NCMAP, NKAP, CHRNA7, C2orf81, TRIM73, CTD-2521M24.4, ZNF665, MORN3, RP11-286N22.8,
SCIMP, RP5-1000K24.2, FAM221A, OLA1P3, CHST6, MOBP, MPLKIP, ZNF506, A1BG, SPIB, KLHL33, F2RL3, MGAT4C, RP11-44F14.1, SLC28A2, ZBTB8A, RP11-15G8.1, FAM227A, RP11-169L17.3, PLEKHD1, DACT3, C2orf92, TMEM213, RP11-586D19.1, CDKL5,
PRR19, RPS6KA5, GEMIN6, BCL2L14, PPP5D1P, ZNF766, TOGARAM2, GALR1, TMEM266, KLB, KIF6, IL12RB1, ADGRD2, ZNF716, EYS, CTRC, CTC-281F24.3, ATP1A4, PTCHD1, CDC20B, CHST12, NLRP12, ZNF844, SLC36A2, MYT1L,
RASGRP3, SPIRE2, CEACAM22P, PSPN, ZNF19, SLC26A8, PKD1L2, ZNF674, RP11-111M22.2, TPTE2P2, CFAP74, SMIM31, RP11-153M7.3, RBM22P2, RIMS2, ABHD1, ZNF785, LRRC57, EFCAB11, SLC11A1, CFAP97D1, FBXL18, NEK5, KCNG4, TLCD2,
AC156455.2, CTB-134H23.3, ZNF26, CDH7, RPLP0P2, C4orf36, ASB18, CCNB3P1, SLC13A5, TMEM236, SLC14A2, GTF2IRD2, BCL2L15, CLNK, SLC29A4, TMEM130, SV2C, TERB1, ZNF829, FFAR2, LINC02898, ZNF101, CRPPA, CCDC198, HINFP,
ZBTB25, DRAXIN, IYD, SPATA6L, MOGAT3, UNC13C, KCNA7, SLC52A1, RP4-701O16.5, ZNF169, SULT2A1, YWHAQP5, OR51E2, CABP4, ANKLE1, AC110926.4, METTL2B, SYT5, CACNG8, TMC2, ST8SIA5, GLIPR1L2, OPRD1, ANKRD62, EFCAB12,
SLC5A5, STRC, BEND2, RHBG, GFI1B, P2RX5-TAX1BP3, ZNF527, FFAR4, SCN3B, XKR4, AP006285.1, AP006285.2, PDE6A, MRO, IZUMO2, ACSM2B, PGM5P2, GSG1, LRRD1, MTFMT, PDCD6IPP2, ZNF8, CNKSR3, SLC19A3, DGKB,
RP11-58E21.1, AC016712.1, NMNAT1, SVOP, ACSL6, ADH4, SFXN2, MAS1, CLN3, SLC9A4, ZNF726, SLC60A2, ZNF70, ST18, KLRD1, MYH7B, LAT2, KCTD19, RNFT2, GRM6, SLC27A5, MSANTD1, PCDHA4, OLA1P2, VSIG1,
LY9, SPMIP5, GPR82, CHRNB4, TMEM105, GP2, HERC2P8, ZKSCAN3, DHODH, RP11-551L14.4, UPB1, HYPK, FAM9C, ABHD18, RP11-583F2.1, DNAJC5B, STMND1, USP8, SIGLEC10, CCDC30, HERC2P5, KCNK3, BCAS4, TMEM192, NR5A2,
CRYBB2P1, ZNF99, MEIOC, EFCAB3, SLC25A16, RGR, KCNMB1, CMB9-22P13.1, MTO1, MYCBPAP, ZNF620, ADGRG2, ADAM29, XKR9, TLCD3B, ZNF765, RP11-617J18.1, TMEM78, PNLIPRP1, RP11-346I3.2, FAM186A, TTC16, ZDHHC24, TMEM116, HTRA4,
AP3B2, COL28A1, L2HGDH, WNT9B, FER1L5, CCDC27, CPAMD8, LRTOMT, ZNF660, RP11-1016B18.1, AARD, SPC25, BTNL9, RP11-77H9.1, HAP1, CATSPERB, SCAI, CIBAR1P2, NPAP1, CAPS, ZNF396, LDHAL6CP, TAF8, LAIR1, POU5F1B
